Set: HP_PYODERMA
Species: Homo sapiens
Database: MSigDB 2026.2.Hs, Human Phenotype Ontology
Description: Pyoderma. Any manifestation of a skin disease associated with the production of pus. [https://orcid.org/0000-0002-0736-9199]
Exact source: HP:0000999

Members (7):
BTK, FOXN1, IL10RA, LAMA3, LAMB3, LAMC2, TRAF3
